Organism: Homo sapiens
Source: Human Phenotype Ontology gene annotations

Genes with this phenotype in their diseases (29):
- ADAM17 (ADAM metallopeptidase domain 17): inflammatory skin and bowel disease, neonatal, 1 (OMIM:614328, 1/2)
- ALG3 (ALG3 alpha-1,3- mannosyltransferase): ALG3-congenital disorder of glycosylation (OMIM:601110)
- ALG9 (ALG9 alpha-1,2-mannosyltransferase): ALG9-congenital disorder of glycosylation (OMIM:608776, 1/1); ALG9-CDG (ORPHA:79328, occasional)
- CIITA (class II major histocompatibility complex transactivator): MHC class II deficiency (OMIM:209920)
- DEF6 (DEF6 guanine nucleotide exchange factor): immunodeficiency 87 and autoimmunity (OMIM:619573, 1/3)
- DGAT1 (diacylglycerol O-acyltransferase 1): congenital diarrhea 7 with exudative enteropathy (OMIM:615863, 2/2)
- DPYS (dihydropyrimidinase): Dihydropyrimidinuria (ORPHA:38874, occasional)
- EPCAM (epithelial cell adhesion molecule): Congenital tufting enteropathy (ORPHA:92050, very frequent); congenital diarrhea 5 with tufting enteropathy (OMIM:613217, 5/5)
- FOXP3 (forkhead box P3): immune dysregulation-polyendocrinopathy-enteropathy-X-linked syndrome (OMIM:304790, 40/88)
- IL2RA (interleukin 2 receptor subunit alpha): immunodeficiency due to CD25 deficiency (OMIM:606367, 2/2)
- LRBA (LPS responsive beige-like anchor protein): combined immunodeficiency due to LRBA deficiency (OMIM:614700, 4/6)
- MPI (mannose phosphate isomerase): MPI-congenital disorder of glycosylation (OMIM:602579, 1/1)
- MYO5B (myosin VB): Microvillus inclusion disease (ORPHA:2290, frequent); microvillus inclusion disease (OMIM:251850)
- NLRC4 (NLR family CARD domain containing 4): periodic fever-infantile enterocolitis-autoinflammatory syndrome (OMIM:616050)
- PCSK1 (proprotein convertase subtilisin/kexin type 1): obesity due to prohormone convertase I deficiency (OMIM:600955)
- PERCC1 (proline and glutamate rich with coiled coil 1): Diarrhea 11 (OMIM:618662, 3/9)
- PMM2 (phosphomannomutase 2): PMM2-congenital disorder of glycosylation (OMIM:212065, 2/4)
- PTCRA (pre T cell antigen receptor alpha): immunodeficiency 126, susceptibility to (OMIM:620931, 1/1)
- SKIC2 (SKI2 subunit of superkiller complex): trichohepatoenteric syndrome 2 (OMIM:614602, 3/5); Trichohepatoenteric syndrome (ORPHA:84064, frequent)
- SKIC3 (SKI3 subunit of superkiller complex): trichohepatoenteric syndrome 1 (OMIM:222470, 32/32); Trichohepatoenteric syndrome (ORPHA:84064, frequent)
- SLC9A3 (solute carrier family 9 member A3): congenital secretory sodium diarrhea 8 (OMIM:616868, 1/5)
- SPINK5 (serine peptidase inhibitor Kazal type 5): Netherton syndrome (OMIM:256500)
- STAT1 (signal transducer and activator of transcription 1): STAT1-related autoimmune enteropathy and endocrinopathy-susceptibility to chronic infections syndrome (ORPHA:391487, frequent); autoimmune enteropathy and endocrinopathy - susceptibility to chronic infections syndrome (OMIM:614162, 3/5)
- STX3 (syntaxin 3): Microvillus inclusion disease (ORPHA:2290, frequent); diarrhea 12, with microvillus atrophy (OMIM:619445, 2/2)
- SYK (spleen associated tyrosine kinase): immunodeficiency 82 with systemic inflammation (OMIM:619381, 1/6)
- TBK1 (TANK binding kinase 1): autoinflammation with arthritis and vasculitis (OMIM:620880, 1/2)
- TOM1 (target of myb1 membrane trafficking protein): immunodeficiency 85 and autoimmunity (OMIM:619510, 1/2)
- UNC45A (unc-45 myosin chaperone A): osteootohepatoenteric syndrome (OMIM:619377, 2/4)
- WNT2B (Wnt family member 2B): diarrhea 9 (OMIM:618168)

Phenotype: Villous atrophy
The enteric villi are atrophic or absent.
Identifier: HP:0011473
Synonyms: Atrophy of small intestinal villi; Villous degeneration
Parent terms: is a Abnormal small intestinal villus morphology
